Organism: Homo sapiens
Source: GenCC gene-disease validity submissions

Genes (1):
- PSMC1 (proteasome 26S subunit, ATPase 1): limited (autosomal recessive, Ambry Genetics); limited (unknown, Labcorp Genetics (formerly Invitae)) PMID:35861243; limited (autosomal recessive, PanelApp Australia) PMID:35861243

Disease: neurodevelopmental disorder with poor growth, spastic tetraplegia, and hearing loss
Identifier: MONDO:0859296
